Tremor, Limb
Homo sapiens, Harmonizome dataset DisGeNET Gene-Phenotype Associations

Link: https://www.disgenet.org/browser/0/1/0/C0235081
Set type: phenotype
Association: gene-phenotype associations curated from genetic association studies
Measurement: genetic association by data aggregation from genome-wide association and other genetic association studies

Genes (19):
ACHE, ADORA2A, ADRB2, ATP7A, CHRM4, CIZ1, CYP2D6, EARS2, HTR1A, ITPA, PGAP1, PLA2G6, PPP2R2B, RPGRIP1L, SCN2A, SCN8A, SLC12A6, TRH, UBE3A
